Kinase: OSR1/OXSR1
Species: Homo sapiens
Database: PTMsigDB
Category: kinase substrate sites curated by PhosphoSitePlus

Substrates and sites (8):
- SLC12A1 (solute carrier family 12 member 1): T105; T118; S120; T95; T100
- SLC12A2 (solute carrier family 12 member 2): T207; T212; T230; T203; T217
- SLC12A3 (solute carrier family 12 member 3): T60; S73; T46; T55
- SLC12A5 (solute carrier family 12 member 5): T1032
- SLC12A6 (solute carrier family 12 member 6): T1048
- SLC12A7 (solute carrier family 12 member 7): T980
- SMAD2 (SMAD family member 2): T220
- SMAD3 (SMAD family member 3): T179
